GO term: photoresponse recovery
Species: Sus scrofa
Database: Gene Ontology annotations
Description: The processes required for a photoreceptor to recover, following light activation, so that it can respond to a subsequent light stimulus. Photoreceptor recovery requires the shutoff of active participants in the phototransduction cascade, including the visual pigment and downstream signal transducers.
Identifier: GO:0036368
Parent terms: is a response to light stimulus
Aspect: biological process
Evidence codes: IEA electronic annotation

Genes annotated directly (1):
- SLC24A4 (solute carrier family 24 member 4): involved in, IEA
